WT1 (WT1 transcription factor)
Homo sapiens, ChEA3 tissue library, fibroblast

Content: genes co-expressed with the factor in samples of this tissue

Co-expressed genes (300):
MYH13, CXCL1, MTRNR2L10, ZPR1, PARD6B, SINHCAFP3, FSCB, PAPPA, C3, MYCT1, NFIB, IL6, RBM17P2, ABCA6, CDCP1, TBX20, ZFPM2, PDE10A, ABCA9, SH3RF2, ABCA8, PTPRB, BTBD9, RP11-415I12.2, IL1A,
GATA6, CSF3, IFI44L, MYH4, HHIP, PNMA2, CFH, BHLHE40, DMD, AADAC, NPR1, KCND2, SERPINA9, LCP1, PDLIM3, GLIS3, FLYWCH1P1, RP11-631M21.7, VCAN, NCOA7, CXCL6, GATA4, OR6L2P, PARP14, APBB2,
CDH5, ATXN7, CRIPTOP2, HIVEP1, MTRNR2L11, ZFYVE9P2, CD244, SFRP4, MEDAG, IL1B, XAF1, MTRNR2L1, BHLHE41, SPEN, LMO2, TNFRSF13C, CDR1, GOLGB1, BUD13P1, IMMP1LP2, ARHGAP25, LTF, GXYLT2, ZNF302, FZD4,
PTGFRN, TRANK1, KMT2A, ZFHX4, RAPH1, PLSCR4, CARD6, CTB-78O21.1, EIF4G3, TPR, GABRB2, ZNF70P1, GATAD2B, AFF1, C5orf46, NPY2R, SSH2, RPL5P16, CFI, CCL2, NPIPB9, COL4A4, HELZ, AMYP1, LRRN4,
FNDC3B, CADPS2, ALDH1A2, OAS2, IFI44, RP11-129G17.2, B4GALT1, ERN1, PRRC2C, TJP1, AHR, MYRF, ELOA3P, ANKRD50, SAMSN1, PIK3C2A, RP11-343H5.4, ROR2, LAMP3, RP11-72K17.2, MELTF, FLI1, ST3GAL1, GPR135, KCNT2,
RP11-274B21.1, SMTNL2, NCOA6, PTPRE, NUDT6, TAS2R8, SULT1E1, MEF2C, EBF2, NAMPT, SESTD1, TREM1, ERRFI1, ETV6, TRPC6P1, C7, PALMD, ITPR2, BMX, ANKRD36, EGR1, IRAK3, ADAMTS12, VPS13A, CEP170,
KLF7, CDH2, PLOD2, CREG1, MYOCD, NANOGP9, SAMHD1, HRNR, ITGB1P1, SSPOP, MGP, CFB, ITLN1, PLCL1, ABI3BP, OTUD4, RGPD6, LUZP1, ARAP2, TMEM95, PTPN3, PDLIM5, GAREM1, NRK, GAB1,
MBNL3, SLC39A8, NMNAT2, ADAMTS3, ANKRD30BL, SLC7A2, SETD5, PNRC1, TAB2, MTSS1, LAMA2, ZBTB16, UTRN, RP11-144M17.1, ANGPTL1, MACF1, KIAA1671, ZSWIM6, ZBED6, MAST4, PKHD1L1, CD200, PARP8, MMP23B, ZHX2,
UPK3B, MYH10, CDC42BPA, NRIP1, SYNE2, ERAP2, MED13, TLR4, HBEGF, PEAK1, TGFBR2, SPOCK1, GCH1, WNK1, NF1, STON1, DPYSL2, CCDC6, RP11-548K12.10, RNF213, MXD1, ADH1B, LAMA1, PCDHGC4, PRDX3P4,
ARHGDIB, RP11-46B11.2, KCTD16, FRS2, RBMX2P4, ANKRD6, SMG1P1, BCL6, SLC22A23, CEP350, ATF7, MID2, LRRC38, SPRED3, DDX60, LCOR, TLR3, EDAR, KMT2C, CCNYL1, NAV1, TMTC2, DYNC2H1, SLC40A1, PHF3,
COL14A1, ARHGAP32, SIRPB1, LIMS1, ZNF117, DHRS9, RP11-161N3.3, NCOA3, TMC3, RFX7, NOTCH2NLA, KIF21A, GPC6, TAOK1, NFKBIZ, RP11-43P8.2, AFF4, GNAQ, ANKHD1, SUSD6, CD36, RNGTTP1, EP300, MECOM, MTATP6P24,
SIPA1L1, MDM2, CALCA, LAMB1, ANTXR2, POGZ, AKAP12, LHFPL2, SFTPA3P, DEPTOR, NFIA, RP11-181D18.4, DACT1, ZBTB38, HEG1, IER3, AKAP13, NUTM2HP, AP001342.1, NEBL, TNIK, NSD3, TMEM132C, PIEZO2, SORBS2
